# neurodevelopmental disorder with dysmorphic facies, brain anomalies, and seizures

Organism: Xenopus laevis
Source: Alliance of Genome Resources disease annotations
Evidence codes: IEA electronic annotation

An autosomal recessive intellectual developmental disorder characterized by microcephaly, impaired intellectual development, seizures, brain abnormalities seen on MRI, and variable dysmorphic facial features that has material basis in homozygous or compound heterozygous mutation in the GTF3C3 gene on chromosome 2q33.

Associated genes (1):
- gtf3c3.S (general transcription factor IIIC subunit 3 S homeolog): implicated via orthology, IEA based on GTF3C3 (Hsa)

Identifier: DOID:0070810
Synonyms: NEDFBS
Parent terms: is a autosomal recessive intellectual developmental disorder; is a microcephaly; is a Facies
